GOBP_ARTERY_DEVELOPMENT
Homo sapiens, MSigDB 2026.2.Hs, GO biological process

artery development

Exact source: GO:0060840

Members (71):
ACVR2B, ACVRL1, ADAMTS9, AKT3, ANGPTL3, APLNR, BMP4, BMPR1A, BMPR2, CHRD, COL3A1, DDIT3, DLL4, EDN1, EDNRA, EFEMP2, EGR2, ENG, FOLR1, FOXF1, FOXH1, GJA5, HECTD1, HES1, HEY1,
HEY2, HOXA1, HPGD, JAG1, LDLR, LOXL1, LRP1, LRP2, MDK, MIR143, MIR145, MIR153-1, MIR205, MIR29B1, MIR329-1, MIR487B, MIR494, MIR495, MYLK, NF1, NFATC3, NGFR, NKX3-1, NOG, NOTCH1,
NRP1, PDE2A, PDGFRB, PKD2, PROX1, RBPJ, ROBO1, ROBO2, RTN4, SCN11A, SLC2A10, SMAD7, SOX4, STRA6, TBX1, TBX2, TFAP2B, TGFB2, TGFBR1, TGFBR2, VEGFA
